magnesium ion binding (GO:0000287)
Homo sapiens, miEAA, GO Annotations indirect mature

microRNAs (1592):
hsa-let-7a-2-3p, hsa-let-7a-3p, hsa-let-7a-5p, hsa-let-7b-3p, hsa-let-7b-5p, hsa-let-7c-5p, hsa-let-7d-3p, hsa-let-7d-5p, hsa-let-7e-5p, hsa-let-7f-1-3p, hsa-let-7f-2-3p, hsa-let-7f-5p, hsa-let-7g-3p, hsa-let-7g-5p, hsa-let-7i-5p, hsa-miR-1-3p, hsa-miR-1-5p, hsa-miR-100-3p, hsa-miR-100-5p, hsa-miR-101-3p, hsa-miR-101-5p, hsa-miR-103a-3p, hsa-miR-106a-5p, hsa-miR-106b-3p, hsa-miR-106b-5p,
hsa-miR-107, hsa-miR-10a-5p, hsa-miR-10b-3p, hsa-miR-10b-5p, hsa-miR-1179, hsa-miR-1180-5p, hsa-miR-1182, hsa-miR-1184, hsa-miR-1185-1-3p, hsa-miR-1185-2-3p, hsa-miR-1197, hsa-miR-1200, hsa-miR-1207-5p, hsa-miR-1208, hsa-miR-122-3p, hsa-miR-122-5p, hsa-miR-1224-3p, hsa-miR-1224-5p, hsa-miR-1225-3p, hsa-miR-1226-3p, hsa-miR-1227-3p, hsa-miR-1227-5p, hsa-miR-1228-3p, hsa-miR-1229-3p, hsa-miR-122b-3p,
hsa-miR-122b-5p, hsa-miR-1231, hsa-miR-1233-5p, hsa-miR-1234-3p, hsa-miR-1236-3p, hsa-miR-1237-3p, hsa-miR-1237-5p, hsa-miR-1238-5p, hsa-miR-124-3p, hsa-miR-1245a, hsa-miR-1245b-3p, hsa-miR-1247-3p, hsa-miR-1248, hsa-miR-1250-3p, hsa-miR-1250-5p, hsa-miR-1251-5p, hsa-miR-1252-3p, hsa-miR-1252-5p, hsa-miR-1253, hsa-miR-1256, hsa-miR-125a-3p, hsa-miR-125a-5p, hsa-miR-125b-1-3p, hsa-miR-125b-2-3p, hsa-miR-125b-5p,
hsa-miR-1260a, hsa-miR-1260b, hsa-miR-1264, hsa-miR-1267, hsa-miR-1270, hsa-miR-1272, hsa-miR-1273h-3p, hsa-miR-1273h-5p, hsa-miR-1275, hsa-miR-1276, hsa-miR-1277-5p, hsa-miR-1279, hsa-miR-128-1-5p, hsa-miR-128-2-5p, hsa-miR-128-3p, hsa-miR-1281, hsa-miR-1283, hsa-miR-1285-3p, hsa-miR-1285-5p, hsa-miR-1288-5p, hsa-miR-1289, hsa-miR-129-5p, hsa-miR-1291, hsa-miR-1295a, hsa-miR-1295b-3p,
hsa-miR-1295b-5p, hsa-miR-1297, hsa-miR-1301-3p, hsa-miR-1302, hsa-miR-1303, hsa-miR-1304-3p, hsa-miR-1304-5p, hsa-miR-1305, hsa-miR-1306-5p, hsa-miR-1307-3p, hsa-miR-130a-3p, hsa-miR-130b-3p, hsa-miR-130b-5p, hsa-miR-132-3p, hsa-miR-1321, hsa-miR-1322, hsa-miR-1323, hsa-miR-1324, hsa-miR-133a-3p, hsa-miR-133b, hsa-miR-134-3p, hsa-miR-134-5p, hsa-miR-1343-3p, hsa-miR-1343-5p, hsa-miR-135a-3p,
hsa-miR-136-3p, hsa-miR-136-5p, hsa-miR-137-3p, hsa-miR-138-2-3p, hsa-miR-138-5p, hsa-miR-139-5p, hsa-miR-140-3p, hsa-miR-140-5p, hsa-miR-141-3p, hsa-miR-141-5p, hsa-miR-142-3p, hsa-miR-142-5p, hsa-miR-143-3p, hsa-miR-143-5p, hsa-miR-144-3p, hsa-miR-145-3p, hsa-miR-145-5p, hsa-miR-1468-3p, hsa-miR-146a-3p, hsa-miR-146b-3p, hsa-miR-1470, hsa-miR-147b-3p, hsa-miR-148a-3p, hsa-miR-148a-5p, hsa-miR-148b-3p,
hsa-miR-149-3p, hsa-miR-149-5p, hsa-miR-150-5p, hsa-miR-152-3p, hsa-miR-152-5p, hsa-miR-153-3p, hsa-miR-153-5p, hsa-miR-1537-5p, hsa-miR-1538, hsa-miR-154-5p, hsa-miR-155-3p, hsa-miR-155-5p, hsa-miR-15a-3p, hsa-miR-15a-5p, hsa-miR-15b-5p, hsa-miR-16-1-3p, hsa-miR-16-2-3p, hsa-miR-16-5p, hsa-miR-17-3p, hsa-miR-17-5p, hsa-miR-181a-2-3p, hsa-miR-181a-3p, hsa-miR-181a-5p, hsa-miR-181b-5p, hsa-miR-181c-5p,
hsa-miR-181d-5p, hsa-miR-182-3p, hsa-miR-1825, hsa-miR-1827, hsa-miR-183-3p, hsa-miR-183-5p, hsa-miR-185-3p, hsa-miR-185-5p, hsa-miR-186-3p, hsa-miR-186-5p, hsa-miR-187-3p, hsa-miR-187-5p, hsa-miR-188-3p, hsa-miR-18a-3p, hsa-miR-18a-5p, hsa-miR-1908-5p, hsa-miR-1909-3p, hsa-miR-1909-5p, hsa-miR-190a-3p, hsa-miR-190a-5p, hsa-miR-1910-3p, hsa-miR-1910-5p, hsa-miR-1911-3p, hsa-miR-1912-3p, hsa-miR-1913,
hsa-miR-1915-3p, hsa-miR-192-3p, hsa-miR-192-5p, hsa-miR-193a-3p, hsa-miR-193a-5p, hsa-miR-193b-3p, hsa-miR-194-3p, hsa-miR-194-5p, hsa-miR-195-3p, hsa-miR-195-5p, hsa-miR-196a-3p, hsa-miR-196a-5p, hsa-miR-196b-5p, hsa-miR-197-3p, hsa-miR-197-5p, hsa-miR-1972, hsa-miR-1976, hsa-miR-198, hsa-miR-199a-3p, hsa-miR-199a-5p, hsa-miR-199b-3p, hsa-miR-199b-5p, hsa-miR-19a-3p, hsa-miR-19a-5p, hsa-miR-19b-1-5p,
hsa-miR-19b-2-5p, hsa-miR-19b-3p, hsa-miR-200c-5p, hsa-miR-202-3p, hsa-miR-202-5p, hsa-miR-203a-3p, hsa-miR-203b-3p, hsa-miR-204-3p, hsa-miR-204-5p, hsa-miR-205-3p, hsa-miR-205-5p, hsa-miR-2052, hsa-miR-2054, hsa-miR-206, hsa-miR-208a-5p, hsa-miR-208b-5p, hsa-miR-20a-5p, hsa-miR-20b-3p, hsa-miR-20b-5p, hsa-miR-21-3p, hsa-miR-21-5p, hsa-miR-210-3p, hsa-miR-210-5p, hsa-miR-211-5p, hsa-miR-2110,
hsa-miR-2113, hsa-miR-2114-3p, hsa-miR-2114-5p, hsa-miR-2115-3p, hsa-miR-2115-5p, hsa-miR-2116-5p, hsa-miR-212-5p, hsa-miR-214-3p, hsa-miR-214-5p, hsa-miR-215-3p, hsa-miR-215-5p, hsa-miR-216a-3p, hsa-miR-216a-5p, hsa-miR-216b-3p, hsa-miR-216b-5p, hsa-miR-218-2-3p, hsa-miR-218-5p, hsa-miR-219b-3p, hsa-miR-22-3p, hsa-miR-22-5p, hsa-miR-221-3p, hsa-miR-221-5p, hsa-miR-222-3p, hsa-miR-222-5p, hsa-miR-223-5p,
hsa-miR-224-3p, hsa-miR-224-5p, hsa-miR-2276-3p, hsa-miR-2276-5p, hsa-miR-2277-3p, hsa-miR-2278, hsa-miR-2355-3p, hsa-miR-2355-5p, hsa-miR-2392, hsa-miR-23a-3p, hsa-miR-23b-3p, hsa-miR-24-3p, hsa-miR-2467-3p, hsa-miR-2467-5p, hsa-miR-25-3p, hsa-miR-25-5p, hsa-miR-2681-3p, hsa-miR-2682-3p, hsa-miR-2682-5p, hsa-miR-26a-1-3p, hsa-miR-26a-2-3p, hsa-miR-26a-5p, hsa-miR-26b-3p, hsa-miR-26b-5p, hsa-miR-27a-3p,
hsa-miR-27a-5p, hsa-miR-27b-3p, hsa-miR-28-3p, hsa-miR-28-5p, hsa-miR-2861, hsa-miR-296-3p, hsa-miR-296-5p, hsa-miR-297, hsa-miR-298, hsa-miR-299-3p, hsa-miR-29a-3p, hsa-miR-29a-5p, hsa-miR-29b-3p, hsa-miR-29c-3p, hsa-miR-300, hsa-miR-301a-3p, hsa-miR-301a-5p, hsa-miR-301b-3p, hsa-miR-301b-5p, hsa-miR-302a-3p, hsa-miR-302a-5p, hsa-miR-302b-3p, hsa-miR-302b-5p, hsa-miR-302c-3p, hsa-miR-302c-5p,
hsa-miR-302d-3p, hsa-miR-302d-5p, hsa-miR-302e, hsa-miR-302f, hsa-miR-3065-5p, hsa-miR-3074-5p, hsa-miR-30a-3p, hsa-miR-30a-5p, hsa-miR-30b-3p, hsa-miR-30b-5p, hsa-miR-30c-1-3p, hsa-miR-30c-2-3p, hsa-miR-30c-5p, hsa-miR-30d-3p, hsa-miR-30d-5p, hsa-miR-30e-3p, hsa-miR-30e-5p, hsa-miR-31-3p, hsa-miR-31-5p, hsa-miR-3115, hsa-miR-3117-5p, hsa-miR-3118, hsa-miR-3119, hsa-miR-3120-3p, hsa-miR-3121-3p,
hsa-miR-3121-5p, hsa-miR-3122, hsa-miR-3123, hsa-miR-3124-3p, hsa-miR-3125, hsa-miR-3127-3p, hsa-miR-3129-5p, hsa-miR-3130-5p, hsa-miR-3132, hsa-miR-3133, hsa-miR-3135b, hsa-miR-3136-5p, hsa-miR-3138, hsa-miR-3141, hsa-miR-3144-3p, hsa-miR-3148, hsa-miR-3150a-3p, hsa-miR-3150b-3p, hsa-miR-3152-3p, hsa-miR-3152-5p, hsa-miR-3153, hsa-miR-3154, hsa-miR-3155a, hsa-miR-3155b, hsa-miR-3156-3p,
hsa-miR-3156-5p, hsa-miR-3157-5p, hsa-miR-3158-3p, hsa-miR-3160-3p, hsa-miR-3163, hsa-miR-3164, hsa-miR-3165, hsa-miR-3166, hsa-miR-3170, hsa-miR-3171, hsa-miR-3173-3p, hsa-miR-3173-5p, hsa-miR-3175, hsa-miR-3176, hsa-miR-3178, hsa-miR-3179, hsa-miR-3180-5p, hsa-miR-3183, hsa-miR-3184-3p, hsa-miR-3184-5p, hsa-miR-3185, hsa-miR-3186-3p, hsa-miR-3187-3p, hsa-miR-3187-5p, hsa-miR-3190-3p,
hsa-miR-3190-5p, hsa-miR-3191-5p, hsa-miR-3192-3p, hsa-miR-3192-5p, hsa-miR-3194-3p, hsa-miR-3194-5p, hsa-miR-32-5p, hsa-miR-3200-5p, hsa-miR-3202, hsa-miR-320a-3p, hsa-miR-320c, hsa-miR-320d, hsa-miR-323a-5p, hsa-miR-323b-3p, hsa-miR-324-3p, hsa-miR-324-5p, hsa-miR-326, hsa-miR-328-5p, hsa-miR-329-3p, hsa-miR-329-5p, hsa-miR-330-3p, hsa-miR-330-5p, hsa-miR-331-3p, hsa-miR-335-3p, hsa-miR-335-5p,
hsa-miR-337-3p, hsa-miR-338-3p, hsa-miR-338-5p, hsa-miR-339-5p, hsa-miR-33a-3p, hsa-miR-33b-5p, hsa-miR-340-5p, hsa-miR-342-3p, hsa-miR-345-3p, hsa-miR-34a-3p, hsa-miR-34a-5p, hsa-miR-34b-3p, hsa-miR-34b-5p, hsa-miR-34c-5p, hsa-miR-3529-3p, hsa-miR-3529-5p, hsa-miR-3605-5p, hsa-miR-3606-3p, hsa-miR-3609, hsa-miR-361-5p, hsa-miR-3612, hsa-miR-3613-3p, hsa-miR-3614-3p, hsa-miR-3614-5p, hsa-miR-3616-3p,
hsa-miR-3616-5p, hsa-miR-3617-3p, hsa-miR-3619-3p, hsa-miR-3619-5p, hsa-miR-362-3p, hsa-miR-3620-3p, hsa-miR-3621, hsa-miR-3622a-3p, hsa-miR-3622a-5p, hsa-miR-3622b-3p, hsa-miR-3622b-5p, hsa-miR-363-3p, hsa-miR-363-5p, hsa-miR-3646, hsa-miR-3650, hsa-miR-3651, hsa-miR-3652, hsa-miR-3658, hsa-miR-365a-3p, hsa-miR-365b-3p, hsa-miR-3660, hsa-miR-3662, hsa-miR-3663-5p, hsa-miR-3664-3p, hsa-miR-3664-5p,
hsa-miR-3665, hsa-miR-3666, hsa-miR-3667-3p, hsa-miR-3667-5p, hsa-miR-3668, hsa-miR-367-3p, hsa-miR-367-5p, hsa-miR-3671, hsa-miR-3672, hsa-miR-3675-3p, hsa-miR-3675-5p, hsa-miR-3679-3p, hsa-miR-3680-3p, hsa-miR-3681-3p, hsa-miR-3681-5p, hsa-miR-3682-5p, hsa-miR-3686, hsa-miR-3688-3p, hsa-miR-3689a-3p, hsa-miR-3689b-3p, hsa-miR-3689c, hsa-miR-3689d, hsa-miR-369-3p, hsa-miR-3690, hsa-miR-3691-3p,
hsa-miR-3692-3p, hsa-miR-370-5p, hsa-miR-3714, hsa-miR-371a-5p, hsa-miR-371b-3p, hsa-miR-371b-5p, hsa-miR-372-3p, hsa-miR-372-5p, hsa-miR-373-3p, hsa-miR-373-5p, hsa-miR-374a-5p, hsa-miR-374b-5p, hsa-miR-375-3p, hsa-miR-376a-2-5p, hsa-miR-376a-5p, hsa-miR-377-3p, hsa-miR-377-5p, hsa-miR-378a-3p, hsa-miR-378a-5p, hsa-miR-378b, hsa-miR-378c, hsa-miR-378d, hsa-miR-378e, hsa-miR-378f, hsa-miR-378h,
hsa-miR-378i, hsa-miR-378j, hsa-miR-379-3p, hsa-miR-379-5p, hsa-miR-381-3p, hsa-miR-382-5p, hsa-miR-383-3p, hsa-miR-383-5p, hsa-miR-3908, hsa-miR-3910, hsa-miR-3912-5p, hsa-miR-3913-5p, hsa-miR-3915, hsa-miR-3916, hsa-miR-3919, hsa-miR-3920, hsa-miR-3921, hsa-miR-3922-3p, hsa-miR-3922-5p, hsa-miR-3924, hsa-miR-3925-3p, hsa-miR-3925-5p, hsa-miR-3926, hsa-miR-3927-3p, hsa-miR-3927-5p,
hsa-miR-3928-3p, hsa-miR-3929, hsa-miR-3934-3p, hsa-miR-3934-5p, hsa-miR-3937, hsa-miR-3938, hsa-miR-3939, hsa-miR-3941, hsa-miR-3942-3p, hsa-miR-3943, hsa-miR-3944-5p, hsa-miR-3960, hsa-miR-3973, hsa-miR-3974, hsa-miR-409-3p, hsa-miR-409-5p, hsa-miR-410-3p, hsa-miR-411-3p, hsa-miR-412-3p, hsa-miR-421, hsa-miR-422a, hsa-miR-423-5p, hsa-miR-424-5p, hsa-miR-425-3p, hsa-miR-425-5p,
hsa-miR-4251, hsa-miR-4252, hsa-miR-4254, hsa-miR-4257, hsa-miR-4259, hsa-miR-4263, hsa-miR-4264, hsa-miR-4267, hsa-miR-4269, hsa-miR-4270, hsa-miR-4271, hsa-miR-4277, hsa-miR-4279, hsa-miR-4282, hsa-miR-4284, hsa-miR-4285, hsa-miR-4286, hsa-miR-4287, hsa-miR-4288, hsa-miR-4290, hsa-miR-4291, hsa-miR-4293, hsa-miR-4294, hsa-miR-4295, hsa-miR-4297,
hsa-miR-4298, hsa-miR-4299, hsa-miR-4300, hsa-miR-4301, hsa-miR-4302, hsa-miR-4306, hsa-miR-4307, hsa-miR-431-5p, hsa-miR-4310, hsa-miR-4311, hsa-miR-4312, hsa-miR-4314, hsa-miR-4315, hsa-miR-4318, hsa-miR-4319, hsa-miR-4323, hsa-miR-4324, hsa-miR-4325, hsa-miR-4326, hsa-miR-4327, hsa-miR-4328, hsa-miR-433-3p, hsa-miR-433-5p, hsa-miR-4330, hsa-miR-4418,
hsa-miR-4421, hsa-miR-4422, hsa-miR-4423-3p, hsa-miR-4423-5p, hsa-miR-4424, hsa-miR-4425, hsa-miR-4426, hsa-miR-4427, hsa-miR-4428, hsa-miR-4430, hsa-miR-4433a-3p, hsa-miR-4433b-5p, hsa-miR-4434, hsa-miR-4435, hsa-miR-4436a, hsa-miR-4436b-3p, hsa-miR-4436b-5p, hsa-miR-4438, hsa-miR-4439, hsa-miR-4441, hsa-miR-4443, hsa-miR-4444, hsa-miR-4446-3p, hsa-miR-4446-5p, hsa-miR-4447,
hsa-miR-4451, hsa-miR-4452, hsa-miR-4453, hsa-miR-4454, hsa-miR-4455, hsa-miR-4456, hsa-miR-4457, hsa-miR-4458, hsa-miR-4464, hsa-miR-4465, hsa-miR-4467, hsa-miR-4468, hsa-miR-4469, hsa-miR-4470, hsa-miR-4472, hsa-miR-4474-3p, hsa-miR-4474-5p, hsa-miR-4475, hsa-miR-4476, hsa-miR-4477a, hsa-miR-4478, hsa-miR-448, hsa-miR-4480, hsa-miR-4481, hsa-miR-4482-3p,
hsa-miR-4482-5p, hsa-miR-4486, hsa-miR-4487, hsa-miR-4488, hsa-miR-4489, hsa-miR-4490, hsa-miR-4491, hsa-miR-4492, hsa-miR-4493, hsa-miR-4494, hsa-miR-4497, hsa-miR-4498, hsa-miR-449a, hsa-miR-449b-3p, hsa-miR-449b-5p, hsa-miR-449c-3p, hsa-miR-449c-5p, hsa-miR-4500, hsa-miR-4502, hsa-miR-4504, hsa-miR-4505, hsa-miR-4508, hsa-miR-4509, hsa-miR-450a-1-3p, hsa-miR-450a-2-3p,
hsa-miR-450b-5p, hsa-miR-4510, hsa-miR-4511, hsa-miR-4512, hsa-miR-4514, hsa-miR-4516, hsa-miR-4517, hsa-miR-4519, hsa-miR-451b, hsa-miR-452-3p, hsa-miR-452-5p, hsa-miR-4523, hsa-miR-4524a-3p, hsa-miR-4524b-3p, hsa-miR-4525, hsa-miR-4526, hsa-miR-4529-5p, hsa-miR-4530, hsa-miR-4533, hsa-miR-4534, hsa-miR-4537, hsa-miR-4538, hsa-miR-4539, hsa-miR-454-3p, hsa-miR-4540,
hsa-miR-455-3p, hsa-miR-455-5p, hsa-miR-4632-3p, hsa-miR-4632-5p, hsa-miR-4633-5p, hsa-miR-4634, hsa-miR-4635, hsa-miR-4638-3p, hsa-miR-4639-3p, hsa-miR-4642, hsa-miR-4643, hsa-miR-4644, hsa-miR-4645-5p, hsa-miR-4646-3p, hsa-miR-4646-5p, hsa-miR-4647, hsa-miR-4648, hsa-miR-4649-3p, hsa-miR-4650-5p, hsa-miR-4653-3p, hsa-miR-4653-5p, hsa-miR-4654, hsa-miR-4657, hsa-miR-4659a-3p, hsa-miR-4659a-5p,
hsa-miR-4659b-3p, hsa-miR-4659b-5p, hsa-miR-466, hsa-miR-4660, hsa-miR-4661-5p, hsa-miR-4662a-5p, hsa-miR-4662b, hsa-miR-4665-5p, hsa-miR-4666a-3p, hsa-miR-4667-3p, hsa-miR-4668-3p, hsa-miR-4668-5p, hsa-miR-4670-3p, hsa-miR-4671-3p, hsa-miR-4671-5p, hsa-miR-4672, hsa-miR-4673, hsa-miR-4676-3p, hsa-miR-4676-5p, hsa-miR-4680-3p, hsa-miR-4680-5p, hsa-miR-4682, hsa-miR-4683, hsa-miR-4684-5p, hsa-miR-4685-3p,
hsa-miR-4685-5p, hsa-miR-4686, hsa-miR-4687-3p, hsa-miR-4687-5p, hsa-miR-4689, hsa-miR-4690-3p, hsa-miR-4690-5p, hsa-miR-4691-5p, hsa-miR-4692, hsa-miR-4693-3p, hsa-miR-4693-5p, hsa-miR-4694-3p, hsa-miR-4695-5p, hsa-miR-4696, hsa-miR-4697-5p, hsa-miR-4698, hsa-miR-4699-5p, hsa-miR-4700-3p, hsa-miR-4701-5p, hsa-miR-4704-3p, hsa-miR-4708-3p, hsa-miR-4708-5p, hsa-miR-4709-3p, hsa-miR-4711-5p, hsa-miR-4712-3p,
hsa-miR-4714-5p, hsa-miR-4715-3p, hsa-miR-4716-5p, hsa-miR-4717-3p, hsa-miR-4717-5p, hsa-miR-4718, hsa-miR-4719, hsa-miR-4720-3p, hsa-miR-4720-5p, hsa-miR-4721, hsa-miR-4722-3p, hsa-miR-4722-5p, hsa-miR-4723-3p, hsa-miR-4723-5p, hsa-miR-4724-5p, hsa-miR-4725-3p, hsa-miR-4726-3p, hsa-miR-4727-3p, hsa-miR-4728-5p, hsa-miR-4729, hsa-miR-4731-3p, hsa-miR-4731-5p, hsa-miR-4732-3p, hsa-miR-4732-5p, hsa-miR-4733-3p,
hsa-miR-4735-5p, hsa-miR-4739, hsa-miR-4740-3p, hsa-miR-4742-5p, hsa-miR-4743-3p, hsa-miR-4744, hsa-miR-4745-3p, hsa-miR-4745-5p, hsa-miR-4746-3p, hsa-miR-4747-5p, hsa-miR-4748, hsa-miR-4749-3p, hsa-miR-4751, hsa-miR-4753-3p, hsa-miR-4753-5p, hsa-miR-4755-3p, hsa-miR-4755-5p, hsa-miR-4756-3p, hsa-miR-4756-5p, hsa-miR-4757-5p, hsa-miR-4758-5p, hsa-miR-4760-3p, hsa-miR-4760-5p, hsa-miR-4761-3p, hsa-miR-4761-5p,
hsa-miR-4762-3p, hsa-miR-4762-5p, hsa-miR-4763-3p, hsa-miR-4765, hsa-miR-4767, hsa-miR-4768-3p, hsa-miR-4768-5p, hsa-miR-4769-5p, hsa-miR-4770, hsa-miR-4771, hsa-miR-4772-3p, hsa-miR-4774-5p, hsa-miR-4775, hsa-miR-4776-3p, hsa-miR-4778-5p, hsa-miR-4779, hsa-miR-4780, hsa-miR-4781-5p, hsa-miR-4782-5p, hsa-miR-4784, hsa-miR-4786-3p, hsa-miR-4786-5p, hsa-miR-4789-3p, hsa-miR-4789-5p, hsa-miR-4790-3p,
hsa-miR-4793-3p, hsa-miR-4793-5p, hsa-miR-4794, hsa-miR-4795-5p, hsa-miR-4796-3p, hsa-miR-4797-3p, hsa-miR-4797-5p, hsa-miR-4799-3p, hsa-miR-4799-5p, hsa-miR-4800-5p, hsa-miR-4801, hsa-miR-4802-3p, hsa-miR-4804-3p, hsa-miR-483-3p, hsa-miR-483-5p, hsa-miR-484, hsa-miR-485-5p, hsa-miR-486-3p, hsa-miR-488-3p, hsa-miR-489-3p, hsa-miR-490-3p, hsa-miR-493-3p, hsa-miR-493-5p, hsa-miR-495-3p, hsa-miR-495-5p,
hsa-miR-496, hsa-miR-497-5p, hsa-miR-498-5p, hsa-miR-4999-5p, hsa-miR-499a-3p, hsa-miR-499b-3p, hsa-miR-499b-5p, hsa-miR-5000-3p, hsa-miR-5000-5p, hsa-miR-5001-3p, hsa-miR-5001-5p, hsa-miR-5002-5p, hsa-miR-5003-3p, hsa-miR-5003-5p, hsa-miR-5006-3p, hsa-miR-5007-3p, hsa-miR-5008-5p, hsa-miR-500a-3p, hsa-miR-500a-5p, hsa-miR-500b-3p, hsa-miR-501-3p, hsa-miR-501-5p, hsa-miR-5010-3p, hsa-miR-5010-5p, hsa-miR-5011-5p,
hsa-miR-502-3p, hsa-miR-503-3p, hsa-miR-503-5p, hsa-miR-504-3p, hsa-miR-504-5p, hsa-miR-5047, hsa-miR-505-3p, hsa-miR-505-5p, hsa-miR-506-3p, hsa-miR-506-5p, hsa-miR-507, hsa-miR-508-5p, hsa-miR-5087, hsa-miR-5088-3p, hsa-miR-5088-5p, hsa-miR-5089-5p, hsa-miR-509-3-5p, hsa-miR-509-3p, hsa-miR-509-5p, hsa-miR-5090, hsa-miR-5092, hsa-miR-5093, hsa-miR-510-3p, hsa-miR-510-5p, hsa-miR-5100,
hsa-miR-511-3p, hsa-miR-511-5p, hsa-miR-512-3p, hsa-miR-512-5p, hsa-miR-513a-3p, hsa-miR-513a-5p, hsa-miR-513b-3p, hsa-miR-513b-5p, hsa-miR-513c-3p, hsa-miR-513c-5p, hsa-miR-514a-3p, hsa-miR-514a-5p, hsa-miR-514b-3p, hsa-miR-514b-5p, hsa-miR-517-5p, hsa-miR-5186, hsa-miR-5187-3p, hsa-miR-5189-3p, hsa-miR-5189-5p, hsa-miR-518a-3p, hsa-miR-518b, hsa-miR-518c-3p, hsa-miR-518c-5p, hsa-miR-518d-3p, hsa-miR-518f-3p,
hsa-miR-5190, hsa-miR-5191, hsa-miR-5193, hsa-miR-5195-3p, hsa-miR-5196-3p, hsa-miR-5196-5p, hsa-miR-5197-3p, hsa-miR-5197-5p, hsa-miR-519a-3p, hsa-miR-519b-3p, hsa-miR-519c-3p, hsa-miR-519d-3p, hsa-miR-520a-3p, hsa-miR-520a-5p, hsa-miR-520b-3p, hsa-miR-520c-3p, hsa-miR-520d-3p, hsa-miR-520d-5p, hsa-miR-520e-3p, hsa-miR-520f-3p, hsa-miR-520g-3p, hsa-miR-520h, hsa-miR-522-3p, hsa-miR-524-5p, hsa-miR-525-5p,
hsa-miR-526b-3p, hsa-miR-526b-5p, hsa-miR-532-3p, hsa-miR-541-3p, hsa-miR-541-5p, hsa-miR-542-3p, hsa-miR-544a, hsa-miR-544b, hsa-miR-545-3p, hsa-miR-545-5p, hsa-miR-548a-3p, hsa-miR-548a-5p, hsa-miR-548aa, hsa-miR-548ab, hsa-miR-548ac, hsa-miR-548ad-5p, hsa-miR-548ae-3p, hsa-miR-548ae-5p, hsa-miR-548ah-3p, hsa-miR-548ah-5p, hsa-miR-548aj-3p, hsa-miR-548aj-5p, hsa-miR-548ak, hsa-miR-548am-3p, hsa-miR-548am-5p,
hsa-miR-548an, hsa-miR-548ao-5p, hsa-miR-548ap-3p, hsa-miR-548ap-5p, hsa-miR-548aq-3p, hsa-miR-548aq-5p, hsa-miR-548ar-3p, hsa-miR-548ar-5p, hsa-miR-548as-3p, hsa-miR-548as-5p, hsa-miR-548at-3p, hsa-miR-548at-5p, hsa-miR-548au-3p, hsa-miR-548au-5p, hsa-miR-548av-3p, hsa-miR-548av-5p, hsa-miR-548aw, hsa-miR-548ax, hsa-miR-548ay-3p, hsa-miR-548ay-5p, hsa-miR-548az-3p, hsa-miR-548az-5p, hsa-miR-548b-3p, hsa-miR-548b-5p, hsa-miR-548bb-3p,
hsa-miR-548bb-5p, hsa-miR-548c-3p, hsa-miR-548c-5p, hsa-miR-548d-3p, hsa-miR-548d-5p, hsa-miR-548e-3p, hsa-miR-548e-5p, hsa-miR-548f-3p, hsa-miR-548f-5p, hsa-miR-548g-3p, hsa-miR-548g-5p, hsa-miR-548h-3p, hsa-miR-548h-5p, hsa-miR-548i, hsa-miR-548j-3p, hsa-miR-548j-5p, hsa-miR-548k, hsa-miR-548l, hsa-miR-548m, hsa-miR-548n, hsa-miR-548o-3p, hsa-miR-548o-5p, hsa-miR-548p, hsa-miR-548q, hsa-miR-548s,
hsa-miR-548t-3p, hsa-miR-548t-5p, hsa-miR-548u, hsa-miR-548v, hsa-miR-548w, hsa-miR-548x-3p, hsa-miR-548x-5p, hsa-miR-548y, hsa-miR-548z, hsa-miR-550a-3p, hsa-miR-550b-2-5p, hsa-miR-550b-3p, hsa-miR-552-3p, hsa-miR-552-5p, hsa-miR-556-5p, hsa-miR-557, hsa-miR-5579-5p, hsa-miR-558, hsa-miR-5580-3p, hsa-miR-5581-5p, hsa-miR-5582-3p, hsa-miR-5582-5p, hsa-miR-5584-3p, hsa-miR-5584-5p, hsa-miR-5585-5p,
hsa-miR-5587-5p, hsa-miR-5588-3p, hsa-miR-5588-5p, hsa-miR-5589-3p, hsa-miR-5589-5p, hsa-miR-559, hsa-miR-5590-3p, hsa-miR-5590-5p, hsa-miR-5591-5p, hsa-miR-561-3p, hsa-miR-562, hsa-miR-564, hsa-miR-567, hsa-miR-568, hsa-miR-5680, hsa-miR-5681a, hsa-miR-5682, hsa-miR-5683, hsa-miR-5685, hsa-miR-5688, hsa-miR-5691, hsa-miR-5692a, hsa-miR-5692b, hsa-miR-5692c, hsa-miR-5693,
hsa-miR-5694, hsa-miR-5696, hsa-miR-5697, hsa-miR-5698, hsa-miR-5699-3p, hsa-miR-570-3p, hsa-miR-5700, hsa-miR-5701, hsa-miR-5703, hsa-miR-5704, hsa-miR-5706, hsa-miR-572, hsa-miR-573, hsa-miR-574-5p, hsa-miR-575, hsa-miR-576-3p, hsa-miR-576-5p, hsa-miR-577, hsa-miR-578, hsa-miR-5787, hsa-miR-579-3p, hsa-miR-582-3p, hsa-miR-582-5p, hsa-miR-583, hsa-miR-588,
hsa-miR-589-3p, hsa-miR-589-5p, hsa-miR-590-3p, hsa-miR-592, hsa-miR-593-5p, hsa-miR-597-3p, hsa-miR-597-5p, hsa-miR-600, hsa-miR-603, hsa-miR-604, hsa-miR-605-3p, hsa-miR-605-5p, hsa-miR-606, hsa-miR-607, hsa-miR-6072, hsa-miR-6076, hsa-miR-6077, hsa-miR-6079, hsa-miR-6081, hsa-miR-6083, hsa-miR-6086, hsa-miR-6088, hsa-miR-6089, hsa-miR-6090, hsa-miR-610,
hsa-miR-612, hsa-miR-6124, hsa-miR-6126, hsa-miR-6127, hsa-miR-6128, hsa-miR-6129, hsa-miR-613, hsa-miR-6130, hsa-miR-6131, hsa-miR-6132, hsa-miR-6133, hsa-miR-6134, hsa-miR-615-3p, hsa-miR-616-3p, hsa-miR-616-5p, hsa-miR-6165, hsa-miR-617, hsa-miR-619-3p, hsa-miR-619-5p, hsa-miR-620, hsa-miR-623, hsa-miR-624-3p, hsa-miR-625-5p, hsa-miR-627-3p, hsa-miR-628-5p,
hsa-miR-629-5p, hsa-miR-632, hsa-miR-633, hsa-miR-635, hsa-miR-636, hsa-miR-637, hsa-miR-639, hsa-miR-640, hsa-miR-642a-3p, hsa-miR-642a-5p, hsa-miR-642b-3p, hsa-miR-644a, hsa-miR-646, hsa-miR-648, hsa-miR-649, hsa-miR-6499-3p, hsa-miR-6499-5p, hsa-miR-650, hsa-miR-6500-3p, hsa-miR-6501-5p, hsa-miR-6502-3p, hsa-miR-6504-3p, hsa-miR-6505-3p, hsa-miR-6506-5p, hsa-miR-6507-5p,
hsa-miR-651-3p, hsa-miR-651-5p, hsa-miR-6510-5p, hsa-miR-6511a-5p, hsa-miR-6511b-5p, hsa-miR-6512-3p, hsa-miR-6512-5p, hsa-miR-6513-3p, hsa-miR-6513-5p, hsa-miR-6514-3p, hsa-miR-6514-5p, hsa-miR-6515-3p, hsa-miR-6515-5p, hsa-miR-6516-3p, hsa-miR-6516-5p, hsa-miR-652-3p, hsa-miR-652-5p, hsa-miR-654-5p, hsa-miR-656-3p, hsa-miR-657, hsa-miR-658, hsa-miR-659-3p, hsa-miR-660-3p, hsa-miR-661, hsa-miR-663a,
hsa-miR-663b, hsa-miR-664a-3p, hsa-miR-664a-5p, hsa-miR-664b-3p, hsa-miR-665, hsa-miR-668-3p, hsa-miR-670-3p, hsa-miR-670-5p, hsa-miR-6715a-3p, hsa-miR-6715b-3p, hsa-miR-6715b-5p, hsa-miR-6719-3p, hsa-miR-6720-5p, hsa-miR-6721-5p, hsa-miR-6722-3p, hsa-miR-6724-5p, hsa-miR-6726-5p, hsa-miR-6727-3p, hsa-miR-6727-5p, hsa-miR-6728-3p, hsa-miR-6730-3p, hsa-miR-6730-5p, hsa-miR-6731-3p, hsa-miR-6731-5p, hsa-miR-6732-3p,
hsa-miR-6733-5p, hsa-miR-6734-3p, hsa-miR-6735-3p, hsa-miR-6735-5p, hsa-miR-6736-3p, hsa-miR-6739-5p, hsa-miR-6740-3p, hsa-miR-6741-3p, hsa-miR-6744-3p, hsa-miR-6745, hsa-miR-6746-5p, hsa-miR-6747-3p, hsa-miR-6749-3p, hsa-miR-6752-3p, hsa-miR-6753-5p, hsa-miR-6754-3p, hsa-miR-6754-5p, hsa-miR-6755-3p, hsa-miR-6755-5p, hsa-miR-6756-3p, hsa-miR-6757-5p, hsa-miR-6758-3p, hsa-miR-6758-5p, hsa-miR-676-3p, hsa-miR-676-5p,
hsa-miR-6760-3p, hsa-miR-6760-5p, hsa-miR-6762-5p, hsa-miR-6763-5p, hsa-miR-6764-5p, hsa-miR-6765-3p, hsa-miR-6767-3p, hsa-miR-6768-3p, hsa-miR-6769a-3p, hsa-miR-6769a-5p, hsa-miR-6769b-3p, hsa-miR-6769b-5p, hsa-miR-6770-5p, hsa-miR-6771-3p, hsa-miR-6771-5p, hsa-miR-6773-3p, hsa-miR-6773-5p, hsa-miR-6774-5p, hsa-miR-6775-5p, hsa-miR-6776-3p, hsa-miR-6778-3p, hsa-miR-6778-5p, hsa-miR-6779-5p, hsa-miR-6780a-3p, hsa-miR-6780a-5p,
hsa-miR-6780b-3p, hsa-miR-6780b-5p, hsa-miR-6781-3p, hsa-miR-6781-5p, hsa-miR-6783-3p, hsa-miR-6785-5p, hsa-miR-6786-5p, hsa-miR-6787-5p, hsa-miR-6788-5p, hsa-miR-6789-3p, hsa-miR-6790-3p, hsa-miR-6791-3p, hsa-miR-6792-3p, hsa-miR-6793-3p, hsa-miR-6794-3p, hsa-miR-6795-3p, hsa-miR-6795-5p, hsa-miR-6796-3p, hsa-miR-6797-3p, hsa-miR-6799-3p, hsa-miR-6799-5p, hsa-miR-6800-3p, hsa-miR-6800-5p, hsa-miR-6801-3p, hsa-miR-6801-5p,
hsa-miR-6802-3p, hsa-miR-6802-5p, hsa-miR-6804-3p, hsa-miR-6804-5p, hsa-miR-6805-3p, hsa-miR-6805-5p, hsa-miR-6807-5p, hsa-miR-6808-5p, hsa-miR-6809-3p, hsa-miR-6809-5p, hsa-miR-6810-3p, hsa-miR-6810-5p, hsa-miR-6811-3p, hsa-miR-6811-5p, hsa-miR-6815-3p, hsa-miR-6815-5p, hsa-miR-6817-3p, hsa-miR-6818-5p, hsa-miR-6819-3p, hsa-miR-6820-3p, hsa-miR-6821-3p, hsa-miR-6822-3p, hsa-miR-6823-3p, hsa-miR-6823-5p, hsa-miR-6825-5p,
hsa-miR-6826-3p, hsa-miR-6827-5p, hsa-miR-6828-3p, hsa-miR-6828-5p, hsa-miR-6829-3p, hsa-miR-6829-5p, hsa-miR-6831-5p, hsa-miR-6832-3p, hsa-miR-6832-5p, hsa-miR-6833-3p, hsa-miR-6833-5p, hsa-miR-6834-3p, hsa-miR-6835-3p, hsa-miR-6836-3p, hsa-miR-6836-5p, hsa-miR-6837-3p, hsa-miR-6837-5p, hsa-miR-6838-3p, hsa-miR-6838-5p, hsa-miR-6839-5p, hsa-miR-6840-3p, hsa-miR-6842-3p, hsa-miR-6843-3p, hsa-miR-6844, hsa-miR-6845-3p,
hsa-miR-6845-5p, hsa-miR-6846-5p, hsa-miR-6847-3p, hsa-miR-6847-5p, hsa-miR-6848-3p, hsa-miR-6848-5p, hsa-miR-6849-3p, hsa-miR-6849-5p, hsa-miR-6851-5p, hsa-miR-6853-5p, hsa-miR-6854-5p, hsa-miR-6855-5p, hsa-miR-6856-3p, hsa-miR-6856-5p, hsa-miR-6857-5p, hsa-miR-6858-3p, hsa-miR-6858-5p, hsa-miR-6859-5p, hsa-miR-6860, hsa-miR-6861-3p, hsa-miR-6864-3p, hsa-miR-6864-5p, hsa-miR-6865-3p, hsa-miR-6865-5p, hsa-miR-6867-3p,
hsa-miR-6867-5p, hsa-miR-6868-3p, hsa-miR-6868-5p, hsa-miR-6869-5p, hsa-miR-6870-3p, hsa-miR-6870-5p, hsa-miR-6871-3p, hsa-miR-6871-5p, hsa-miR-6873-3p, hsa-miR-6873-5p, hsa-miR-6874-5p, hsa-miR-6875-3p, hsa-miR-6876-5p, hsa-miR-6877-3p, hsa-miR-6878-3p, hsa-miR-6878-5p, hsa-miR-6879-3p, hsa-miR-6879-5p, hsa-miR-6880-5p, hsa-miR-6881-3p, hsa-miR-6881-5p, hsa-miR-6882-3p, hsa-miR-6882-5p, hsa-miR-6883-5p, hsa-miR-6884-5p,
hsa-miR-6885-5p, hsa-miR-6886-3p, hsa-miR-6887-3p, hsa-miR-6887-5p, hsa-miR-6888-3p, hsa-miR-6888-5p, hsa-miR-6889-3p, hsa-miR-6890-3p, hsa-miR-6890-5p, hsa-miR-6891-3p, hsa-miR-6891-5p, hsa-miR-6892-3p, hsa-miR-6893-5p, hsa-miR-6894-5p, hsa-miR-7-1-3p, hsa-miR-7-2-3p, hsa-miR-7-5p, hsa-miR-708-5p, hsa-miR-7106-3p, hsa-miR-7106-5p, hsa-miR-7107-5p, hsa-miR-7108-5p, hsa-miR-7109-5p, hsa-miR-7110-3p, hsa-miR-7111-3p,
hsa-miR-7111-5p, hsa-miR-7112-5p, hsa-miR-7113-3p, hsa-miR-7113-5p, hsa-miR-7114-3p, hsa-miR-7114-5p, hsa-miR-7151-3p, hsa-miR-7151-5p, hsa-miR-7152-3p, hsa-miR-7152-5p, hsa-miR-7154-3p, hsa-miR-7156-3p, hsa-miR-7157-5p, hsa-miR-7158-3p, hsa-miR-7158-5p, hsa-miR-7159-3p, hsa-miR-7160-5p, hsa-miR-7161-5p, hsa-miR-7162-3p, hsa-miR-718, hsa-miR-744-3p, hsa-miR-744-5p, hsa-miR-7515, hsa-miR-760, hsa-miR-761,
hsa-miR-762, hsa-miR-764, hsa-miR-765, hsa-miR-766-3p, hsa-miR-766-5p, hsa-miR-767-3p, hsa-miR-767-5p, hsa-miR-769-3p, hsa-miR-769-5p, hsa-miR-7703, hsa-miR-7705, hsa-miR-7843-5p, hsa-miR-7847-3p, hsa-miR-7848-3p, hsa-miR-7849-3p, hsa-miR-7851-3p, hsa-miR-7854-3p, hsa-miR-7855-5p, hsa-miR-7856-5p, hsa-miR-7973, hsa-miR-7974, hsa-miR-7976, hsa-miR-7977, hsa-miR-7978, hsa-miR-802,
hsa-miR-8054, hsa-miR-8055, hsa-miR-8057, hsa-miR-8061, hsa-miR-8063, hsa-miR-8064, hsa-miR-8066, hsa-miR-8069, hsa-miR-8071, hsa-miR-8072, hsa-miR-8073, hsa-miR-8075, hsa-miR-8077, hsa-miR-8079, hsa-miR-8080, hsa-miR-8081, hsa-miR-8082, hsa-miR-8084, hsa-miR-8085, hsa-miR-8086, hsa-miR-8087, hsa-miR-8485, hsa-miR-873-5p, hsa-miR-874-3p, hsa-miR-874-5p,
hsa-miR-875-3p, hsa-miR-875-5p, hsa-miR-876-3p, hsa-miR-877-3p, hsa-miR-877-5p, hsa-miR-885-5p, hsa-miR-887-5p, hsa-miR-888-3p, hsa-miR-889-3p, hsa-miR-889-5p, hsa-miR-891a-3p, hsa-miR-892a, hsa-miR-892c-3p, hsa-miR-892c-5p, hsa-miR-9-3p, hsa-miR-9-5p, hsa-miR-920, hsa-miR-922, hsa-miR-92a-1-5p, hsa-miR-92a-2-5p, hsa-miR-92a-3p, hsa-miR-92b-3p, hsa-miR-93-3p, hsa-miR-93-5p, hsa-miR-936,
hsa-miR-938, hsa-miR-939-3p, hsa-miR-939-5p, hsa-miR-940, hsa-miR-941, hsa-miR-942-3p, hsa-miR-942-5p, hsa-miR-943, hsa-miR-944, hsa-miR-95-5p, hsa-miR-9500, hsa-miR-96-3p, hsa-miR-98-3p, hsa-miR-98-5p, hsa-miR-99a-3p, hsa-miR-99a-5p, hsa-miR-99b-3p
